Organism: Candidozyma auris
Source: Gene Ontology annotations
Aspect: molecular function
Evidence codes: IEA electronic annotation

Genes annotated directly (1):
- B9J08_002707: enables, IEA

Further genes annotated to more specific terms (13):
CJI97_005404, CJI97_002912, CJI97_000408, CJI97_002357, CJI97_005162, FKS2, CJI97_001040, B9J08_002856, CJI97_003951, CJI97_000983, CJI97_001045, CJI97_002109, CJI97_000750

GO term: UDP-glycosyltransferase activity
Catalysis of the transfer of a glycosyl group from a UDP-sugar to a small hydrophobic molecule.
Identifier: GO:0008194
Parent terms: is a glycosyltransferase activity
Child terms with annotated genes: acetylglucosaminyltransferase activity (7); UDP-glucosyltransferase activity (6)
